# GOMF_5_DEOXYNUCLEOTIDASE_ACTIVITY

Organism: Mus musculus
Source: MSigDB 2026.2.Mm, GO molecular function

5'-deoxynucleotidase activity

Members (6):
Nt5m Nt5c2 Nt5c1a Nt5c Nt5e Hddc2

Exact source: GO:0002953
